isocarbophos
Homo sapiens, Harmonizome dataset CTD Gene-Chemical Interactions

A salicylate that has formula C11H16NO4PS. (Chemical Entities of Biological Interest Ontology, CHEBI_38704)

Link: http://ctdbase.org/detail.go?type=chem&acc=C549713
Set type: chemical
Association: gene-chemical associations by manual literature curation
Measurement: association by literature curation

Genes (10):
- ACHE (acetylcholinesterase (Yt blood group))
- BAX (BCL2 associated X, apoptosis regulator)
- BCL2 (BCL2 apoptosis regulator)
- CYP1A2 (cytochrome P450 family 1 subfamily A member 2)
- CYP2C19 (cytochrome P450 family 2 subfamily C member 19)
- CYP2C9 (cytochrome P450 family 2 subfamily C member 9)
- CYP2D6 (cytochrome P450 family 2 subfamily D member 6 (gene/pseudogene))
- CYP3A4 (cytochrome P450 family 3 subfamily A member 4)
- MAPK1 (mitogen-activated protein kinase 1)
- MAPK3 (mitogen-activated protein kinase 3)
